Gene set: VORINOSTAT
Species: Homo sapiens
Database: Harmonizome dataset DGIdb Drug Targets 2026
Link: https://dgidb.org/results?searchType=drug&searchTerms=VORINOSTAT
Set type: drug
Association: protein-drug associations by data aggregation and curation
Measurement: association by data aggregation

Genes (49):
- CHD4 (chromodomain helicase DNA binding protein 4)
- USP34 (ubiquitin specific peptidase 34)
- KNTC1 (kinetochore associated 1)
- HDAC2 (histone deacetylase 2)
- HDAC3 (histone deacetylase 3)
- HDAC11 (histone deacetylase 11)
- HDAC9 (histone deacetylase 9)
- HDAC6 (histone deacetylase 6)
- HDAC10 (histone deacetylase 10)
- HDAC1 (histone deacetylase 1)
- HDAC5 (histone deacetylase 5)
- UGT2B17 (UDP glucuronosyltransferase family 2 member B17)
- BAP1 (BRCA1 associated deubiquitinase 1)
- HDAC8 (histone deacetylase 8)
- HDAC4 (histone deacetylase 4)
- HDAC7 (histone deacetylase 7)
- GNA11 (G protein subunit alpha 11)
- SMARCB1 (SWI/SNF related BAF chromatin remodeling complex subunit B1)
- FBXW7 (F-box and WD repeat domain containing 7)
- NR0B1 (nuclear receptor subfamily 0 group B member 1)
- TUBA3D (tubulin alpha 3d)
- RB1 (RB transcriptional corepressor 1)
- CFTR (CF transmembrane conductance regulator)
- BIRC5 (baculoviral IAP repeat containing 5)
- ACE (angiotensin I converting enzyme)
- MYC (MYC proto-oncogene, bHLH transcription factor)
- TUBB6 (tubulin beta 6 class V)
- TUBA3E (tubulin alpha 3e)
- TUBA3C (tubulin alpha 3c)
- TUBA1B (tubulin alpha 1b)
- TUBB4A (tubulin beta 4A class IVa)
- TUBB3 (tubulin beta 3 class III)
- TUBB2B (tubulin beta 2B class IIb)
- TUBA4A (tubulin alpha 4a)
- TUBA1C (tubulin alpha 1c)
- TUBB8 (tubulin beta 8 class VIII)
- PTEN (phosphatase and tensin homolog)
- TUBB4B (tubulin beta 4B class IVb)
- TUBA1A (tubulin alpha 1a)
- TUBB2A (tubulin beta 2A class IIa)
- TUBB1 (tubulin beta 1 class VI)
- TUBB (tubulin beta class I)
- PAX8 (paired box 8)
- BRAF (B-Raf proto-oncogene, serine/threonine kinase)
- ERBB2 (erb-b2 receptor tyrosine kinase 2)
- TP53 (tumor protein p53)
- IDH1 (isocitrate dehydrogenase (NADP(+)) 1)
- GMNN (geminin DNA replication inhibitor)
- NFE2L2 (NFE2 like bZIP transcription factor 2)
